Organism: Nakaseomyces glabratus CBS 138
Source: Gene Ontology annotations
Aspect: biological process
Evidence codes: IEA electronic annotation

Genes annotated directly: acts upstream of or within, IEA (5):
SLN1, SSK1, SKN7, YPD1, RIM15

GO term: phosphorelay signal transduction system
A conserved series of molecular signals found in prokaryotes and eukaryotes; involves autophosphorylation of a histidine kinase and the transfer of the phosphate group to an aspartate that then acts as a phospho-donor to response regulator proteins.
Identifier: GO:0000160
Synonyms: histidyl-aspartyl phosphorelay
Parent terms: is a intracellular signal transduction
